Organism: Homo sapiens
Source: Orphanet rare diseases and associated genes

Associated genes (2):
- BMPR1B: candidate gene tested, (not yet assessed) PMID:16957682
- GDF5 (growth differentiation factor 5): disease-causing germline mutation(s) (loss of function), PMID:12357473

Disease: Brachydactyly type C
A rare congenital limb malformation characterized by hypoplastic middle phalanges of fingers 2, 3, and 5, with relative sparing of finger 4, as well as hyperphalangy most commonly affecting fingers 2 and 3, shortening of the first metacarpal with short thumb, and ulnar deviation of fingers 2 and 3. The severity of the malformation is highly variable.
Identifier: ORPHA:93384
Parent terms: is a Dysostosis with brachydactyly without extraskeletal manifestations
